GO term: GTPase activity
Species: Bos taurus
Database: Gene Ontology annotations
Description: Catalysis of the reaction: GTP + H2O = GDP + H+ + phosphate.
Identifier: GO:0003924
Parent terms: is a ribonucleoside triphosphate phosphatase activity
Child terms with annotated genes: G protein activity (137); GTPase-dependent fusogenic activity (2)
Aspect: molecular function
Evidence codes: EXP inferred from experiment; IBA biological aspect of ancestor; IDA direct assay; IEA electronic annotation; ISS sequence or structural similarity

Genes annotated directly (13):
- ABCA4 (ATP binding cassette subfamily A member 4): enables, IDA PMID:10767284
- RABL3 (RAB, member of RAS oncogene family like 3): enables, ISS; IBA
- GPN3 (GPN-loop GTPase 3): enables, ISS; IBA
- DNM1 (dynamin 1): enables, EXP PMID:1311055; IEA; IBA
- NUGGC (nuclear GTPase, germinal center associated): enables, IBA; IEA
- RRAGD (Ras related GTP binding D): enables, IBA; IEA
- RRAGA (Ras related GTP binding A): enables, ISS; IBA; IEA
- GPN2 (GPN-loop GTPase 2): enables, ISS; IBA
- GNB2 (G protein subunit beta 2): enables, IDA PMID:1543505
- LOC507930 (ras-related GTP-binding protein C-like): enables, IBA; IEA
- SRP54 (signal recognition particle 54): contributes to, ISS; IBA; IEA | enables, IEA; ISS
- MTG1 (mitochondrial ribosome associated GTPase 1): enables, IBA; IEA; ISS
- GNG2 (G protein subunit gamma 2): enables, IDA PMID:2122451

Genes annotated directly: enables, IEA; IBA; ISS (7):
HBS1L LSG1 RAB11A RAB13 RAB1B RAB8B RHEB

Genes annotated directly: enables, IEA (141):
A0A3Q1M9Q8, A0AAA9SDR5, A0AAA9SGM6, A0AAA9SJW2, A0AAA9T323, A0AAA9TIT2, A0AAF6YGX9, AGAP1, ARF2, ARF3, ARF4, ARF5, ARF6, ARHGAP35, ARL10, ARL11, ARL13A, ARL13B, ARL14, ARL15, ARL16, ARL4A, ARL4C, ARL4D, ARL5A,
ARL5B, ARL6, ARL8A, ARL9, ATL3, CPLANE2, DAPK1, DIRAS1, DIRAS3, DNM3, EEFSEC, EFL1, EHD1, EHD2, EHD3, EHD4, EIF5B, ERAS, GEM, GFM1, GNA12, GNA13, GNA14, GNA15, GNAI2,
GNAL, GNAQ, GNAT1, GNAT2, GNAT3, GNB1, GNGT2, GNL1, GNL2, GTPBP2, GTPBP3, GTPBP4, GUF1, HRAS, IRGC, KRAS, LOC100298830, LOC101903126, LOC132342096, LOC132344293, LOC132344468, LOC507055, LOC533307, LOC533657, LOC613985,
LOC616304, LOC789148, LRRK1, LRRK2, MFHAS1, MMAA, MRAS, MTG2, MTIF2, NKIRAS1, NKIRAS2, NOA1A, NRAS, OPA1, RAB10, RAB12, RAB14, RAB1A, RAB23, RAB24, RAB27A, RAB29, RAB31, RAB33B, RAB34,
RAB35, RAB36, RAB37, RAB40C, RAB4B, RAB7B, RAB9A, RAB9B, RABL2B, RAC3, RALA, RALB, RAP2B, RASD1, RASD2, RASL10A, RASL10B, RASL11A, REM1, REM2, RHOBTB3, RHOG, RHOG2, RHOJ, RHOQ,
RIT1, RND3, RRAD, RRAGC, RRAS, RRAS2, SRL, TRIM23, TUBB, TUBB1, TUBB2B, TUBB3, TUBB4A, TUBB4B, TUBB6, ZNG1

Genes annotated directly: enables, IEA; IBA (53):
- A0A3Q1NCE9
- AGAP2 (ArfGAP with GTPase domain, ankyrin repeat and PH domain 2)
- ARFRP1 (ADP ribosylation factor related protein 1)
- ATL2 (atlastin GTPase 2)
- CRACR2A (calcium release activated channel regulator 2A)
- DIRAS2 (DIRAS family GTPase 2)
- DNAJC27 (DnaJ heat shock protein family (Hsp40) member C27)
- EFTUD2 (elongation factor Tu GTP binding domain containing 2)
- G3MYK6
- G3N118
- G5E619
- GBP1 (guanylate binding protein 1)
- GSPT1 (G1 to S phase transition 1)
- GSPT2 (G1 to S phase transition 2)
- GTPBP10 (GTP binding protein 10)
- IFT27 (intraflagellar transport 27)
- LOC107131333 (guanylate-binding protein 6-like)
- LOC132342100 (guanylate-binding protein 2)
- LOC132346044 (GTP-binding nuclear protein Ran-like)
- LOC513659 (guanylate-binding protein 6)
- MFN1 (mitofusin 1)
- MFN2 (mitofusin 2)
- MX1 (MX dynamin like GTPase 1)
- MX2 (MX dynamin like GTPase 2)
- RAB17 (RAB17, member RAS oncogene family)
- RAB20 (RAB20, member RAS oncogene family)
- RAB22A (RAB22A, member RAS oncogene family)
- RAB2A (RAB2A, member RAS oncogene family)
- RAB32 (RAB32, member RAS oncogene family)
- RAB33A (RAB33A, member RAS oncogene family)
- RAB38 (RAB38, member RAS oncogene family)
- RAB39A (RAB39A, member RAS oncogene family)
- RAB3C (RAB3C, member RAS oncogene family)
- RAB40B (RAB40B, member RAS oncogene family)
- RAB42 (RAB42, member RAS oncogene family)
- RAB43 (RAB43, member RAS oncogene family)
- RAB44 (RAB44, member RAS oncogene family)
- RAB5B (RAB5B, member RAS oncogene family)
- RAB6A (RAB6A, member RAS oncogene family)
- RAP2A (RAP2A, member of RAS oncogene family)
- RASEF (RAS and EF-hand domain containing)
- RHOB (ras homolog family member B)
- RHOBTB1 (Rho related BTB domain containing 1)
- RHOBTB2 (Rho-related BTB domain containing 2)
- RHOC (ras homolog family member C)
- RHOD (ras homolog family member D)
- RHOF (ras homolog family member F, filopodia associated)
- RHOH (ras homolog family member H)
- RHOU (ras homolog family member U)
- RHOV (ras homolog family member V)
- RND1 (Rho family GTPase 1)
- RND2 (Rho family GTPase 2)
- SRPRA (SRP receptor subunit alpha)

Genes annotated directly: enables, IBA (27):
- BMS1 (BMS1 ribosome biogenesis factor)
- GIMAP6 (GTPase, IMAP family member 6)
- GIMAP8 (GTPase, IMAP family member 8)
- GIMD1 (GIMAP family P-loop NTPase domain containing 1)
- IFI47 (interferon gamma inducible protein 47)
- IFT22 (intraflagellar transport 22)
- LOC100125415 (GTPase, IMAP family member 7)
- LOC511617 (GTPase, IMAP family member 5-like)
- LOC512867 (GTPase, IMAP family member 1-like)
- LOC530031 (GTPase, IMAP family member 7)
- LOC539009 (ras-related GTP-binding protein A)
- LOC616722 (immunity-related GTPase family, cinema-like)
- LOC768255 (GTPase, IMAP family member 4)
- RRAGB (Ras related GTP binding B)
- SEPTIN1 (septin 1)
- SEPTIN10 (septin 10)
- SEPTIN11 (septin 11)
- SEPTIN12 (septin 12)
- SEPTIN14 (septin 14)
- SEPTIN2 (septin 2)
- SEPTIN3 (septin 3)
- SEPTIN4 (septin 4)
- SEPTIN5 (septin 5)
- SEPTIN6 (septin 6)
- SEPTIN7 (septin 7)
- SEPTIN8 (septin 8)
- TSR1 (TSR1 ribosome maturation factor)

Genes annotated directly: enables, IEA; ISS; IBA (41):
ATL1 CDC42 DNM1L DNM2 EEF1A1 EEF1A2 EEF2 GFM2 GPN1 RAB11B RAB18 RAB19 RAB21 RAB25 RAB26 RAB27B RAB28 RAB30 RAB39B RAB3A RAB3B RAB4A RAB5A RAB5C RAB6B
RAB8A RAC1 RAC2 RAN RAP1A RAP1B RAP2C RASL12 RERG RHEBL1 RHOA RHOT1 RHOT2 RNF112 SAR1A SAR1B

Genes annotated directly: enables, IEA; ISS (19):
ARF1, ARL1, ARL2, ARL3, ARL8B, DRG1, DRG2, EIF2S3, GNA11, GNAI1, GNAO1, GNAS, GTPBP1, RAB15, RAB7A, RASL11B, RERGL, TUBA1B, TUFM

Genes annotated directly: enables, ISS; IEA (4):
TBCC, ENTPD1, TPPP, NTPCR

Genes annotated directly: enables, ISS (8):
- RABL6 (RAB, member RAS oncogene family like 6)
- TUBA1D (tubulin, alpha 3d)
- TUBA3E (tubulin, alpha 3e)
- MMUT (methylmalonyl-CoA mutase)
- TUBA8 (tubulin alpha 8)
- TUBA4A (tubulin alpha 4a)
- DAP3 (death associated protein 3)
- TUBA1C (tubulin alpha 1c)

Further genes annotated to more specific terms (10):
A0A3Q1N9C3, ADRB3, GNG11, GNG12, GNG14, GNG3, GNG5, GNG7, GNG8, GNGT1
